PPI Hubs BioGRID 2018
Organism: Caenorhabditis elegans
Source: WormEnrichr
Each entry lists interaction partners of the named gene.

## tra-4
Genes: hda-1, C47D12.2, par-6, nasp-1, slfl-5, lit-1, F08G2.5

## C16B8.3
Genes: vab-3, uso-1, W03D8.8, fubl-1, slfl-5, eya-1, gei-4

## F59E12.9
Genes: alp-1, pat-12, uso-1, vbh-1, fubl-1, Y106G6H.14, gei-4

## ccm-3
Genes: tbc-9, psme-3, C06E7.4, flp-9, F09F7.5, gck-1, ZK792.4

## C06E7.4
Genes: alp-1, pat-12, uso-1, ccm-3, slfl-5, pqn-54, lit-1, sma-4

## F09F7.5
Genes: sdpn-1, ccm-3, pqn-54, phat-1, lec-1, lec-3

## pqn-59
Genes: vab-3, atn-1, eya-1, imb-2, eif-3.D, mett-10, plk-1

## pas-1
Genes: pas-6, syx-16, pas-7, atn-1, F52G2.3, vet-1, W07G4.5

## bath-42
Genes: hcp-1, cul-3, C16A3.5, rad-54.L2, cye-1, bath-42, pah-1

## C17E4.2
Genes: klc-2, famh-161, rad-23, npp-7, mig-32, dnc-2, gei-4, utp-14

## unc-16
Genes: klc-2, C47D12.2, C36B1.11, cap-2, dli-1, twnk-1, gei-4

## sqst-2
Genes: vab-3, alp-1, pat-12, mig-5, rpy-1, slfl-5, ZK849.1

## cyk-4
Genes: mrg-1, glp-1, chts-1, F02H6.3, crim-1, hpr-9, rpn-2

## Y62E10A.14
Genes: T22C8.3, rpn-7, pha-4, nhr-111, sex-1, rpn-2, ZK131.11

## paa-1
Genes: sna-3, pal-1, T22D1.5, pptr-2, rsa-1, T09B9.4

## C23H3.3
Genes: acdh-1, mig-6, T21B6.3, F30H5.3, scrm-1, aps-1

## acdh-1
Genes: ascc-1, unc-15, tir-1, mat-3, gei-4, arrd-8

## aps-1
Genes: ascc-1, pat-12, mig-5, gei-4, utp-14, arrd-8, mdf-2, mpk-1

## goa-1
Genes: ric-8, F53A10.2, prx-14, ags-3, F38H4.3, rpl-6, gpr-1

## gpr-1
Genes: atn-1, goa-1, col-181, lin-5, kxd-1, aldo-2, gpd-4

## rpl-6
Genes: goa-1, umps-1, bpnt-1, let-756, alh-1, popl-7, gip-1

## C27A2.5
Genes: W09G12.7, ram-2, Y39B6A.1, rps-19, rpl-3, adh-1, Y73F8A.5

## ifb-1
Genes: T04C9.1, klp-11, pph-4.1, dnc-2, nex-3, gei-4

## arp-1
Genes: pph-4.1, dnc-1, pfd-2, dnc-2, dnc-3, ifas-3

## pxl-1
Genes: alp-1, deb-1, uig-1, F57G12.2, hum-6, lim-8, unc-95, unc-96

## dpff-1
Genes: smcl-1, ifbp-1, F36G3.1, mig-5, Y39B6A.1, cpr-5, dsh-1

## F36G3.1
Genes: pas-4, dpff-1, pat-12, psr-1, mig-5, kars-1, gei-4

## cpr-5
Genes: dpff-1, tir-1, cif-1, npp-11, klp-15, hprt-1, mmad-1

## rad-51
Genes: rad-54.B, henn-1, alh-11, hsp-12.2, rad-54.L, abl-1, rad-51, helq-1

## vav-1
Genes: eef-1A.1, php-3, T28C6.7, egg-1, inx-12, pal-1

## rpt-4
Genes: pas-4, eef-1A.1, pas-7, rpt-5, rpt-4, dyb-1, pas-2, lev-11

## F39H12.1
Genes: pas-4, let-413, pat-12, rpl-9, nhr-111, gei-4

## klc-1
Genes: unc-116, arx-2, atp-5, meg-4, tsg-101, kca-1

## R07B7.2
Genes: htp-1, dnj-10, meg-4, mett-10, R07B7.2, dlc-1

## asd-2
Genes: hrpk-1, acdh-5, eya-1, emb-30, sup-12, exc-7, unc-60

## C40A11.2
Genes: F21D5.6, col-10, Y39B6A.1, abu-8, C18E9.9, aldo-2, F17E9.5

## aspm-1
Genes: atn-1, ccep-97, lin-24, cmd-1, act-4, spdl-1, B0353.1, lev-11

## C45G9.7
Genes: sam-4, hmp-2, T20F5.4, nfm-1, tyr-4, ZK1128.7

## phat-1
Genes: sdpn-1, oaz-1, acca-2, F09F7.5, Y39B6A.1, wwp-1, ima-3, eif-3.B

## C09G1.4
Genes: vab-3, T04C9.1, alp-1, sorb-1, uso-1, eya-1, pqn-54, gei-18

